Gene set: cytisine
Species: Homo sapiens
Database: Harmonizome dataset CTD Gene-Chemical Interactions
Description: An organic heterotricyclic compound that is the toxic principle in Laburnum seeds and is found in many members of the Fabaceae (legume, pea or bean) family. An acetylcholine agonist, it is widely used throughout Eastern Europe as an aid to giving up smoking. (Chemical Entities of Biological Interest Ontology, CHEBI_4055)
Link: http://ctdbase.org/detail.go?type=chem&acc=C004712
Set type: chemical
Association: gene-chemical associations by manual literature curation
Measurement: association by literature curation

Genes (8):
- CHRNA2 (cholinergic receptor nicotinic alpha 2 subunit)
- CHRNA3 (cholinergic receptor nicotinic alpha 3 subunit)
- CHRNA4 (cholinergic receptor nicotinic alpha 4 subunit)
- CHRNA7 (cholinergic receptor nicotinic alpha 7 subunit)
- CHRNB2 (cholinergic receptor nicotinic beta 2 subunit)
- CHRNB4 (cholinergic receptor nicotinic beta 4 subunit)
- IFNG (interferon gamma)
- TNF (tumor necrosis factor)
